Organism: Caenorhabditis elegans
Source: WormEnrichr library Coexpression Predicted GO Molecular Function 2018
Set type: genes predicted for the term from their co-expression with genes already linked to it

Genes (26):
lgc-19, imp-1, epg-6, ensa-1, Y105C5A.1, cdk-11.2, tsp-12, str-136, str-101, ubc-25, asd-1, C55A1.1, str-151, str-217, ubq-1, pcn-1, sli-1, Y39A1A.17, lgg-2, twk-32, ver-1, R119.5, str-263, F40F4.7, tbc-10,
asp-19

Gene list: sphingomyelin synthase activity (GO:0033188)
